PADSEVONIL
Homo sapiens, DGIdb

Targets (19):
- SV2C (synaptic vesicle glycoprotein 2C): modulator; ChEMBL
- GABRA2 (gamma-aminobutyric acid type A receptor subunit alpha2): agonist; ChEMBL
- GABRA3 (gamma-aminobutyric acid type A receptor subunit alpha3): agonist; ChEMBL
- GABRQ (gamma-aminobutyric acid type A receptor subunit theta): agonist; ChEMBL
- SV2B (synaptic vesicle glycoprotein 2B): modulator; ChEMBL
- GABRB2 (gamma-aminobutyric acid type A receptor subunit beta2): agonist; ChEMBL
- GABRB3 (gamma-aminobutyric acid type A receptor subunit beta3): agonist; ChEMBL
- GABRG2 (gamma-aminobutyric acid type A receptor subunit gamma2): agonist; ChEMBL
- SV2A (synaptic vesicle glycoprotein 2A): modulator; ChEMBL
- GABRG1 (gamma-aminobutyric acid type A receptor subunit gamma1): agonist; ChEMBL
- GABRP (gamma-aminobutyric acid type A receptor subunit pi): agonist; ChEMBL
- GABRA6 (gamma-aminobutyric acid type A receptor subunit alpha6): agonist; ChEMBL
- GABRE (gamma-aminobutyric acid type A receptor subunit epsilon): agonist; ChEMBL
- GABRD (gamma-aminobutyric acid type A receptor subunit delta): agonist; ChEMBL
- GABRG3 (gamma-aminobutyric acid type A receptor subunit gamma3): agonist; ChEMBL
- GABRA1 (gamma-aminobutyric acid type A receptor subunit alpha1): agonist; ChEMBL
- GABRA4 (gamma-aminobutyric acid type A receptor subunit alpha4): agonist; ChEMBL
- GABRB1 (gamma-aminobutyric acid type A receptor subunit beta1): agonist; ChEMBL
- GABRA5 (gamma-aminobutyric acid type A receptor subunit alpha5): agonist; ChEMBL
